Gene set: SLC25A11
Species: Homo sapiens
Database: Enrichr library BioPlex 2017
Set type: proteins that physically interact with the named protein or belong to its complex
Resource: http://bioplex.hms.harvard.edu/

Genes (10):
- ACTB (actin beta)
- ACTBL2 (actin beta like 2)
- POTEI (POTE ankyrin domain family member I)
- PPP1R1A (protein phosphatase 1 regulatory inhibitor subunit 1A)
- PRG2 (proteoglycan 2, pro eosinophil major basic protein)
- SMAP2 (small ArfGAP2)
- WDR45 (WD repeat domain 45)
- YES1 (YES proto-oncogene 1, Src family tyrosine kinase)
- YTHDF1 (YTH N6-methyladenosine RNA binding protein F1)
- ZNF703 (zinc finger protein 703)
